Set: astrocytic
Species: Homo sapiens
Database: Harmonizome dataset GeneRIF Biological Term Annotations
Set type: biological term
Association: gene-biological term associations from literature-supported statements describing functions of genes
Measurement: association by literature curation

Genes (157):
ABCA4 AGER AKT1 ALB ALDH1A1 APP AQP1 AQP4 AQP9 ATRX BACE1 BAG1 BAG3 BCCIP BCL2L1 BECN1 BIRC5 BMI1 BSG C3 CA9 CCL2 CCND1 CDKN1A CDKN1B
CDKN2A CDKN2C CEBPB CEBPD CHST15 CRABP2 CSNK2A1 CTAG1B DMBT1 DMD DPP4 DTNA EDN1 EGFR EGR1 ELAVL1 EMP3 ENPP1 EPHA2 EPO ERBB2 ESR2 F2R FABP7 FAS
FASLG FAT1 FGF5 FGFR1 FKBP1A FXN GFAP GJA1 GLUL GSK3B HDAC1 HDAC2 HDAC3 HIF1A HMOX1 HRK ID2 IDH1 IDH2 IER3 IFNG IFNGR2 IL6ST KCNJ10 KLF6
KPNA2 KRIT1 LRIG3 MAP1LC3B MAPT MCM3 MGMT MIR21 MIR210 MMP1 MMP11 MMP19 MMP9 MPG NBN NCOA2 NCOA3 NCOR1 NCOR2 NES NFATC3 NFIX NLRP2 NOTCH1 NOTCH2
NRP1 OLIG2 P2RX7 PARK7 PCDHGA11 PDCD5 PDPN PELP1 PFKFB3 PIGF PINK1 PIWIL3 PLAUR PPME1 PRDX6 PROM1 PROX1 PTCH1 PTGS2 PTX3 RBM3 RELA RLBP1 RPA1 RPA2
S100A13 S100A4 S100B SERPINE1 SERPINE2 SLC16A7 SMAD3 SMAD4 SMO SNCA SNCG SNTA1 SOX2 SP1 STAT3 SUMO1 SUMO2 SUMO3 TARDBP TCF7L2 TERT TKTL1 TNC TNFRSF6B TP53
TRPC3 TRPV4 TTF1 UBE2C UCP2 VEGFA WT1
